Organism: Homo sapiens
Source: miEAA, GO Annotations indirect mature

microRNAs (205):
hsa-miR-615-5p, hsa-miR-595, hsa-miR-4722-3p, hsa-miR-7111-3p, hsa-miR-4793-3p, hsa-miR-630, hsa-miR-4763-5p, hsa-miR-636, hsa-miR-6738-5p, hsa-miR-6833-3p, hsa-miR-6840-3p, hsa-miR-671-5p, hsa-miR-4768-5p, hsa-miR-4279, hsa-miR-7110-3p, hsa-miR-149-5p, hsa-miR-1915-3p, hsa-miR-8082, hsa-miR-1976, hsa-miR-4722-5p, hsa-miR-4768-3p, hsa-miR-140-3p, hsa-miR-6888-5p, hsa-miR-651-3p, hsa-miR-221-3p,
hsa-miR-3691-3p, hsa-miR-6862-3p, hsa-miR-498-5p, hsa-miR-4524b-3p, hsa-miR-548o-3p, hsa-miR-4537, hsa-miR-6764-5p, hsa-miR-1295a, hsa-miR-593-3p, hsa-miR-342-3p, hsa-miR-218-5p, hsa-miR-3133, hsa-miR-6512-3p, hsa-miR-1298-5p, hsa-miR-2276-5p, hsa-miR-143-3p, hsa-miR-6511b-5p, hsa-miR-3198, hsa-miR-942-5p, hsa-miR-7152-5p, hsa-miR-4272, hsa-miR-23b-5p, hsa-miR-5001-3p, hsa-miR-653-5p, hsa-miR-25-5p,
hsa-miR-1289, hsa-miR-648, hsa-miR-665, hsa-miR-206, hsa-miR-20a-5p, hsa-miR-101-5p, hsa-miR-1267, hsa-miR-181a-5p, hsa-miR-506-3p, hsa-miR-6506-5p, hsa-miR-4309, hsa-miR-193b-3p, hsa-miR-1-3p, hsa-miR-23a-5p, hsa-miR-23a-3p, hsa-miR-7-5p, hsa-miR-6879-5p, hsa-miR-658, hsa-miR-548c-3p, hsa-miR-619-5p, hsa-miR-1273c, hsa-miR-6867-3p, hsa-miR-4708-5p, hsa-miR-502-5p, hsa-miR-6742-3p,
hsa-miR-6811-5p, hsa-miR-455-3p, hsa-miR-4480, hsa-miR-200a-3p, hsa-miR-4753-3p, hsa-miR-1304-3p, hsa-miR-4446-5p, hsa-miR-381-3p, hsa-miR-6088, hsa-miR-4287, hsa-miR-6895-3p, hsa-miR-6813-5p, hsa-miR-6892-3p, hsa-miR-3137, hsa-miR-130b-5p, hsa-miR-660-3p, hsa-miR-548as-3p, hsa-miR-671-3p, hsa-miR-4436b-3p, hsa-miR-23b-3p, hsa-miR-129-5p, hsa-miR-222-3p, hsa-miR-6837-5p, hsa-miR-212-5p, hsa-miR-4521,
hsa-miR-6727-3p, hsa-miR-1914-3p, hsa-miR-186-5p, hsa-miR-3184-3p, hsa-miR-1825, hsa-miR-4695-5p, hsa-miR-4732-3p, hsa-miR-6891-5p, hsa-miR-1245b-5p, hsa-miR-4779, hsa-miR-8055, hsa-miR-6720-5p, hsa-miR-125b-5p, hsa-miR-5194, hsa-miR-5704, hsa-miR-4763-3p, hsa-miR-346, hsa-miR-5708, hsa-miR-5089-5p, hsa-miR-562, hsa-miR-181b-5p, hsa-miR-130a-3p, hsa-miR-124-3p, hsa-miR-1207-5p, hsa-miR-8485,
hsa-miR-873-5p, hsa-miR-125a-5p, hsa-miR-181c-5p, hsa-miR-5571-5p, hsa-miR-3173-3p, hsa-miR-4714-3p, hsa-miR-3910, hsa-miR-421, hsa-miR-3184-5p, hsa-miR-382-3p, hsa-miR-377-5p, hsa-miR-642a-5p, hsa-miR-4685-3p, hsa-miR-4772-3p, hsa-miR-5697, hsa-miR-6747-3p, hsa-miR-4755-5p, hsa-miR-4686, hsa-miR-6814-5p, hsa-miR-6823-5p, hsa-miR-181d-5p, hsa-miR-7113-3p, hsa-miR-6514-5p, hsa-miR-6881-3p, hsa-miR-6817-3p,
hsa-miR-6735-5p, hsa-miR-335-5p, hsa-miR-4469, hsa-miR-3714, hsa-miR-7843-5p, hsa-miR-6867-5p, hsa-miR-132-3p, hsa-miR-1286, hsa-miR-6086, hsa-miR-6780a-3p, hsa-miR-6845-3p, hsa-miR-6890-3p, hsa-miR-6849-3p, hsa-miR-1228-3p, hsa-miR-103a-2-5p, hsa-miR-4685-5p, hsa-miR-3142, hsa-miR-4632-5p, hsa-miR-7703, hsa-miR-4294, hsa-miR-6873-3p, hsa-miR-34a-3p, hsa-miR-5006-3p, hsa-miR-508-5p, hsa-miR-1323,
hsa-miR-4326, hsa-miR-651-5p, hsa-miR-4266, hsa-miR-6746-5p, hsa-miR-6516-5p, hsa-miR-1306-5p, hsa-miR-6085, hsa-miR-4534, hsa-miR-423-5p, hsa-miR-345-3p, hsa-miR-505-3p, hsa-miR-20b-3p, hsa-miR-4283, hsa-miR-766-3p, hsa-miR-150-5p, hsa-miR-670-5p, hsa-miR-4770, hsa-miR-1247-3p, hsa-miR-6721-5p, hsa-miR-4293, hsa-miR-6802-3p, hsa-miR-6784-3p, hsa-miR-1266-3p, hsa-miR-4319, hsa-miR-6499-3p,
hsa-miR-7159-5p, hsa-miR-6894-3p, hsa-miR-4511, hsa-miR-4786-3p, hsa-miR-4262

microRNA set: gap junction channel activity (GO:0005243)
